GO term: callose deposition in cell wall
Species: Arabidopsis thaliana
Database: Gene Ontology annotations
Description: Any process in which callose is transported to, and/or maintained in, the cell wall. Callose is a linear 1,3-beta-d-glucan formed from UDP-glucose and is found in certain plant cell walls.
Identifier: GO:0052543
Synonyms: callose localization in cell wall; cell wall callose deposition; cell wall callose localization
Parent terms: is a cell wall thickening; is a callose localization
Child terms with annotated genes: defense response by callose deposition in cell wall (16)
Aspect: biological process
Evidence codes: IBA biological aspect of ancestor; IEA electronic annotation; IGI genetic interaction; IMP mutant phenotype

Genes annotated directly (16):
- ARF17 (auxin response factor 17): acts upstream of or within, IMP PMID:23580594 | involved in, IBA
- AT1G06170 (basic helix-loop-helix (bHLH) DNA-binding superfamily protein): acts upstream of or within, IGI with AT2G31210, AT2G31220 PMID:26216374 | involved in, IEA
- AT1G34350 (Tmem18): acts upstream of or within, IMP PMID:26699939
- AT2G31210 (basic helix-loop-helix (bHLH) DNA-binding superfamily protein): acts upstream of or within, IGI with AT1G06170, AT2G31220 PMID:26216374 | involved in, IEA
- AT2G31220 (basic helix-loop-helix (bHLH) DNA-binding superfamily protein): acts upstream of or within, IGI with AT1G06170, AT2G31210 PMID:26216374 | involved in, IEA
- E13L3 (glucan endo-1,3-beta-glucosidase-like protein 3): involved in, IBA
- GSL10 (glucan synthase-like 10): acts upstream of or within, IMP PMID:18315544; IMP PMID:20039178
- GSL8 (glucan synthase-like 8): involved in, IMP PMID:36349239
- NOXY2 (uncharacterized protein): involved in, IMP PMID:17369372; IMP PMID:26417008
- PDCB1 (plasmodesmata callose-binding protein 1): acts upstream of or within, IMP PMID:19223515 | involved in, IBA
- PDCB3 (plasmodesmata callose-binding protein 3): involved in, IBA
- SRF3 (STRUBBELIG-receptor family 3): acts upstream of or within, IMP PMID:35915109
- SWEET13 (Nodulin MtN3 family protein): acts upstream of or within, IGI with SWEET8 PMID:23686221
- SWEET8 (Nodulin MtN3 family protein): acts upstream of or within, IMP PMID:23686221
- UGP1 (UDP-GLUCOSE PYROPHOSPHORYLASE 1): acts upstream of or within, IGI with UGP2 PMID:20435647 | involved in, IEA
- UGP2 (UDP-glucose pyrophosphorylase 2): acts upstream of or within, IGI with UGP1 PMID:20435647 | involved in, IEA

Further genes annotated to more specific terms (16):
EIN2, CYP79B3, ETR1, CYP83B1, GSH1, TSA1, GSL05, PEN3, UGT74B1, VTC2, CYP81F2, PEN2, MYB51, CYP79B2, FLS2, CAD1
